# PMC10014582-41417 2022 572 MOESM8 ESM.xlsx-Sheet1-Supplementary Data 8 Pathway Enrichment Based On MSK-IMPACT 468 Panel Genes SIK1

Organism: Homo sapiens
Source: Enrichr library Rummagene kinases
Set type: gene sets mined from supplementary tables of open-access papers
Resource: https://rummagene.com/

Genes (21):
- ALK (ALK receptor tyrosine kinase)
- ARID1A (AT-rich interaction domain 1A)
- ARID1B (AT-rich interaction domain 1B)
- ATM (ATM serine/threonine kinase)
- BRCA2 (BRCA2 DNA repair associated)
- CALR (calreticulin)
- CARD11 (caspase recruitment domain family member 11)
- DICER1 (dicer 1, ribonuclease III)
- ERBB4 (erb-b2 receptor tyrosine kinase 4)
- FAT1 (FAT atypical cadherin 1)
- FOXP1 (forkhead box P1)
- KMT2C (lysine methyltransferase 2C)
- LYN (LYN proto-oncogene, Src family tyrosine kinase)
- MED12 (mediator complex subunit 12)
- MTOR (mechanistic target of rapamycin kinase)
- PBRM1 (polybromo 1)
- PIK3CD (phosphatidylinositol-4,5-bisphosphate 3-kinase catalytic subunit delta)
- RASA1 (RAS p21 protein activator 1)
- SETD2 (SET domain containing 2, histone lysine methyltransferase)
- SPEN (spen family transcriptional repressor)
- STAG2 (STAG2 cohesin complex component)

Study: PMC10014582
